Phenotype: increased level of hydrogen peroxide-induced proteins during G0
Species: Schizosaccharomyces pombe
Database: PomBase single-locus phenotype annotations
Description: A cell phenotype observed in which the amount of protein encoded by genes normally induced by exposure to hydrogen peroxide measured in a cell is higher than normal when the cell is in G0 phase.
Identifier: FYPO:0003869
Synonyms: increased level of H2O2-induced proteins during G0; increased level of hydrogen peroxide-induced proteins during cell quiescence; increased level of hydrogen peroxide-induced proteins during quiescence; increased level of proteins expressed during cellular response to hydrogen peroxide during G0; increased level of proteins induced by hydrogen peroxide during G0; increased protein level of genes (normally) induced during H2O2 stress during G0
Parent terms: is a increased protein level during G0

Genes whose perturbation gives this phenotype (1):
- rpn12 (proteasome regulatory particle lid subunit RPN12): mts3-1 (unknown, Not assayed or wild type, Other) PMID:20133687
